oocyte fate determination
Drosophila melanogaster, Gene Ontology annotations

The process in which a cell becomes capable of differentiating autonomously into an oocyte cell regardless of its environment; upon determination, the cell fate cannot be reversed.

Identifier: GO:0030716
Synonyms: oocyte cell fate determination
Parent terms: is a cell fate determination
Child terms with annotated genes: germarium-derived oocyte fate determination (27)
Aspect: biological process
Evidence codes: IGI genetic interaction; IMP mutant phenotype

Genes annotated directly (11):
- hdm (hold'em): involved in, IMP PMID:18957704
- Lis-1 (Lissencephaly-1): involved in, IGI with BicD PMID:10559989
- mei-41 (meiotic 41): involved in, IMP PMID:18957704
- mei-9 (meiotic 9): involved in, IMP PMID:18957704
- mio (missing oocyte): involved in, IMP PMID:14973288
- mus312 (mutagen-sensitive 312): involved in, IMP PMID:18957704
- okr (okra): involved in, IMP PMID:18957704
- shot (short stop): involved in, IMP PMID:14738730
- spn-A (spindle A): involved in, IMP PMID:18957704
- spn-B (spindle B): involved in, IMP PMID:18957704
- spn-D (spindle D): involved in, IMP PMID:18957704

Further genes annotated to more specific terms (23):
- 14-3-3epsilon (14-3-3epsilon)
- 14-3-3zeta (14-3-3zeta)
- AGO1 (Argonaute-1)
- alpha-Spec (alpha Spectrin)
- aPKC (atypical protein kinase C)
- baz (bazooka)
- BicD (Bicaudal D)
- cpa (capping protein alpha)
- dap (dacapo)
- Dcr-1 (Dicer-1)
- Dhc64C (Dynein heavy chain 64C)
- drosha (drosha)
- egl (egalitarian)
- enc (encore)
- Fmr1 (Fragile X messenger ribonucleoprotein 1)
- hts (hu li tai shao)
- mus301 (mutagen-sensitive 301)
- nudE (nudE)
- par-1 (par-1)
- pasha (partner of drosha)
- piwi (P-element induced wimpy testis)
- spn-E (spindle E)
- tsu (tsunagi)
